decreased liver cholesterol level
Rattus norvegicus, Rat Genome Database, Mammalian Phenotype annotations

less than normal amount in the liver of the principal sterol of vertebrates and the precursor of many steroids, including bile acids and steroid hormones; it is a component of the plasma membrane lipid bilayer and of plasma lipoproteins and can be found in all animal tissues

Identifier: MP:0010026
Synonyms: decreased hepatic cholesterol level; reduced liver cholesterol level
Parent terms: is a decreased cholesterol level; is a abnormal liver cholesterol level

Genes whose perturbation gives this phenotype (2):
- Fmr1 (fragile X messenger ribonucleoprotein 1): PMID:35328827
- Zbtb16 (zinc finger and BTB domain containing 16): PMID:28396530
